# posterior semicircular canal

Organism: Danio rerio
Source: Alliance of Genome Resources curated wild-type expression
Aspect: zebrafish anatomy

One of three fluid-filled semicircular tubes, arranged orthogonally to each other in each ear.  The posterior semicircular canal is associated with the posterior crista. (See Anatomical Atlas entry for semicircular canals by T. Whitfield.)

Genes expressed here (5):
- tbx1 (T-box transcription factor 1): (Larval:Protruding-mouth, RNA in situ) PMID:16323078
- bmp4 (bone morphogenetic protein 4): (Hatching:Long-pec, RNA in situ) PMID:19132125; (Hatching:Long-pec, RNA in situ) PMID:24067352
- otos2 (otospiralin 2): (Larval:Day 5, RNA in situ) PMID:31838648
- otos (otospiralin): (Larval:Day 5, RNA in situ) PMID:31838648
- atp1a1a.4 (ATPase Na+/K+ transporting subunit alpha 1a, tandem duplicate 4): (Larval:Protruding-mouth, RNA in situ) PMID:18430553

Further genes annotated to more specific terms (38):
otog, agr2, mgat5, anos1a, ap1b1, ntrk2b, gfi1ab, atf5b, bmp2b, myo7aa, aldh1a3, eya4, msx3, svila, dre-mir-182, anos1b, fgf24, fat1a, zpld1a, tmc2a, scn1bb, sox10, slc12a2, ush1c, atp1b2b,
vcanb, tmc1, smpx, chsy1, seta, trpv4, kcng4b, atf5a, svilc, setb, gfi1aa, macf1a, vcana

Identifier: ZFA:0000262
Synonyms: caudal vertical semicircular canal; posterior semicircular canals; posterior semicircular duct
Parent terms: is a semicircular canal
Child terms with annotated genes: posterior crista primordium (15); posterior crista (27); dorsolateral septum (4); pillar of the posterior semicircular canal (2)
